Organism: Bos taurus
Source: Gene Ontology annotations
Aspect: biological process
Evidence codes: IEA electronic annotation; ISS sequence or structural similarity

Genes annotated directly (4):
- KANK1 (KN motif and ankyrin repeat domains 1): involved in, IEA
- KANK2 (KN motif and ankyrin repeat domains 2): involved in, ISS; IEA
- ROCK1 (Rho associated coiled-coil containing protein kinase 1): involved in, IEA; ISS
- TESK1 (testis associated actin remodelling kinase 1): involved in, IEA

GO term: podocyte cell migration
The orderly movement of a podocyte from one site to another, often during the development of a multicellular organism or multicellular structure. A podocyte is a specialized kidney epithelial cell.
Identifier: GO:0090521
Synonyms: glomerular visceral epithelial cell migration
Parent terms: is a epithelial cell migration
